FAM110D (Homo sapiens): relations recorded in MSigDB transcription factor motif sets

FAM110D has its expression controlled by GFI1; HNF1A; IRF7; LEF1; MEF2A; MEIS1; NF1; PAX4; SMAD3; SP1; ZIC1; ZIC3; ZNF384.